rRNA binding (GO:0019843)
Caenorhabditis elegans, WormEnrichr library GO Molecular Function AutoRIF

Set type: genes linked to the term through PubMed papers that mention both

Genes (20):
- act-1 (Actin-1)
- act-2 (Actin-2)
- ced-13 (uncharacterized protein)
- cep-1 (Transcription factor cep-1)
- dao-5 (Nucleolar protein dao-5)
- dim-1 (Disorganized muscle protein 1)
- egl-1 (Programmed cell death activator egl-1)
- eral-1 (GTPase Era, mitochondrial)
- F15E6.3 (Glycine-rich cell wall structural protein)
- fem-3 (Sex-determination protein fem-3)
- gld-1 (Female germline-specific tumor suppressor gld-1)
- mex-1 (C3H1-type domain-containing protein)
- mrpl-36 (Ribosomal protein)
- nos-2 (Nanos-type domain-containing protein)
- nrde-3 (Nuclear RNAi defective-3 protein)
- par-3 (PDZ domain-containing protein;Partitioning defective protein 3)
- pgl-1 (Guanyl-specific ribonuclease pgl-1)
- pos-1 (RNA-binding protein pos-1)
- rop-1 (RNA-binding protein RO60)
- skn-1 (BZIP domain-containing protein;Protein skinhead-1)
